Organism: Homo sapiens
Source: miEAA, NPInter precursor

microRNAs (1):
- hsa-mir-6807

microRNA set: EIF4E3
